GO term: late meiotic recombination nodule assembly
Species: Rattus norvegicus
Database: Gene Ontology annotations
Description: During meiosis, the aggregation, arrangement and bonding together of strand exchange proteins (recombinases) to form small, electron dense structures in association with meiotic chromosomes during pachytene. Involved in the catalysis crossing over.
Identifier: GO:0042140
Parent terms: is a meiotic recombination nodule assembly
Aspect: biological process
Evidence codes: ISO sequence orthology

Genes annotated directly (1):
- Mcmdc2 (minichromosome maintenance domain containing 2): acts upstream of or within, ISO
